Organism: Caenorhabditis elegans
Source: WormBase anatomy annotations

Genes expressed here (4):
- elt-6 (Transcription factor elt-6): WBPaper00004833
- rad-54.L2 (Helicase ARIP4;Helicase ATP-binding domain-containing protein): WBPaper00040986 | enriched, WBPaper00061340
- egl-18 (Putative transcription factor egl-18): WBPaper00004833
- hcp-3 (Histone H3-like centromeric protein hcp-3): enriched, WBPaper00061340 | uncertain, WBPaper00005281

Genes expressed here: WBPaper00040986 (13):
eef-1A.1, sup-37, saeg-2, nhr-49, dhhc-10, R144.3, ceh-21, fkh-4, B0310.2, zip-8, lsy-27, attf-4, ceh-41

Genes expressed here: enriched, WBPaper00061340 (298):
adah-1, adsl-1, air-2, algn-2, alkb-8, arp-6, atg-4.2, atz-1, B0432.10, bath-38, blos-9, bub-1, C01A2.1, C01G10.10, C03C10.2, C03D6.9, C03H5.7, C05A9.2, C05C8.5, C05D11.1, C06A5.12, C06B8.7, C06C3.7, C06E1.1, C08F1.10,
C08F1.6, C09G12.17, C13F10.6, C14B1.2, C14B9.2, C14C10.2, C15F1.5, C16C8.17, C24H12.1, C24H12.2, C34C12.2, C34F6.5, C39B5.2, C40A11.2, C40A11.3, C40A11.4, C40A11.6, C45B11.6, C45G7.4, C46C11.4, C47D12.4, C48D1.1, C50B8.4, C51E3.10, C54G4.9,
cdk-1, cdl-1, cec-3, ced-4, ced-8, ceh-34, ceh-53, ceh-60, ces-1, cest-17, cest-34, chaf-1, chat-1, chd-3, col-99, cpn-1, cpsf-2, cya-1, cyb-1, cyk-1, cyn-10, D1022.4, daf-2, dma-1, dnj-27,
dph-1, drsh-1, dsh-2, duxl-1, egg-3, egl-44, egl-46, enpl-1, epc-1, ergi-1, eya-1, eyg-1, F10C1.9, F10C2.5, F10E9.11, F13A7.14, F14B4.1, F21D9.1, F21D9.11, F26E4.7, F26F4.8, F28B4.4, F28F8.7, F28H1.1, F33H2.6,
F39B2.5, F40G9.14, F40G9.15, F40G9.5, F40G9.6, F43C11.10, F44F1.6, F46C8.3, F48E3.6, F54D5.5, F54D5.9, F54H12.7, F56A8.4, F56B3.4, F57B10.8, F58G1.2, F59E12.1, fbxb-37, fbxb-41, fbxb-45, fbxb-66, fbxb-70, fbxb-77, fbxc-23, fbxc-25,
fbxc-34, fbxc-36, fbxc-40, fbxc-51, fbxl-5, fcp-1, fdgt-2, fdx-2, fer-1, flh-3, gadr-3, gcna-1, gem-4, glit-1, gmn-1, gos-28, gpn-1, gsox-1, H25P06.5, hda-2, hex-2, hil-2, hil-3, hira-1, his-24,
his-31, his-32, his-55, his-60, hlh-14, hlh-2, hmg-1.2, hrpa-1, htz-1, ify-1, ina-1, inpp-5K, ins-2, irld-17, JC8.7, K09A9.8, K11D12.12, K11G12.6, kbp-2, knl-2, lam-3, lat-1, lem-3, lim-7, lin-9,
lon-2, M03B6.4, M57.2, mau-2, mdf-2, mig-14, mix-1, mlst-8, mnk-1, mnm-2, mog-5, ngn-1, nhr-136, nlp-67, nop-1, ntl-2.2, papl-1, pash-1, pha-4, pigs-1, pigt-1, pigv-1, pir-2, polk-1, pot-3,
ppm-1.D, pro-1, R02C2.1, R04E5.9, R04F11.3, R05D3.8, R09E10.5, rab-8, rabr-1, rbm-42, ref-2, rfp-1, rhi-1, rib-2, ric-8, rom-5, rsa-2, ruvb-1, sem-5, set-3, sfxn-2, skr-20, skr-21, smg-3, smrd-1,
snpc-3.4, spdl-1, ssna-1, sto-1, sys-1, T02E9.5, T03F1.6, T04A8.8, T04D1.2, T04H1.5, T05F1.4, T05H10.4, T05H4.11, T06A10.107, T10E9.2, T12G3.4, T13H5.8, T16A1.10, T24C2.3, T24H7.8, T26C12.3, T28A11.22, T28B8.1, T28C6.10, T28D9.1,
taf-1, tbx-2, tcl-2, tebp-1, tgt-2, tmed-13, trul-1, tsp-13, ttr-54, ubc-1, uev-3, ugt-57, ugt-61, ule-2, vet-6, W03F9.4, W03G11.4, W05H12.4, W10D9.1, wapl-1, wdr-83, Y17D7C.2, Y17G9B.11, Y37A1A.4, Y38F2AR.12,
Y45G5AM.7, Y46G5A.7, Y46G5A.8, Y47D3A.1, Y47G6A.31, Y49E10.21, Y51H4A.1, Y51H7C.10, Y53G8AR.5, Y54F10AM.11, Y57A10A.31, Y66D12A.24, Y71F9AL.6, Y73C8B.2, Y75B8A.18, Y82E9BR.17, Y94H6A.3, zeel-1, ZK1053.4, ZK512.1, ZK836.3, ZK899.2, ztf-11

Structure: ABaraapppp
embryonic cell
Identifier: WBbt:0006127
Parent terms: is a embryonic cell
